Disease: neuronal ceroid lipofuscinosis 4
Species: Drosophila melanogaster
Database: Alliance of Genome Resources disease annotations
Description: A neuronal ceroid lipofuscinosis that is characterized by autosomal dominant inheritance, onset of symptoms (psychiatric manifestations, seizures, cerebellar ataxia, and cognitive decline) in adulthood and has material basis in heterozygous mutation in the DNAJC5 gene on chromosome 20q13.
Identifier: DOID:0110720
Synonyms: autosomal dominant neuronal ceroid lipofuscinosis 4B; autosomal dominant neuronal ceroid lipofuscinosis 4B (Kufs type); CEROID LIPOFUSCINOSIS, NEURONAL, 4 (KUFS TYPE); CLN4B; CLN4B disease; DNAJC5-RELATED DISORDER
Parent terms: is a autosomal dominant disease; is a neuronal ceroid lipofuscinosis
Evidence codes: IEA electronic annotation

Associated genes (1):
- Csp (Cysteine string protein): implicated, CEA (M{UAS-Csp.I118Δ}unspecified) PMID:31663851; CEA (M{UAS-Csp.V117R}unspecified) PMID:31663851 | implicated via orthology, IEA based on DNAJC5 (Hsa)
